Transcription factor: ZNF865 (zinc finger protein 865)
Species: Homo sapiens
Database: ChEA3 tissue library, pancreas
Content: genes co-expressed with the factor in samples of this tissue

Co-expressed genes (300):
SCAF1, PRR12, CIC, SCRIB, INTS1, REXO1, ZNF628, DVL1, ZNF579, TBC1D10B, STRN4, BICRA, SLC2A4RG, ZNF598, NCOR2, ZNF213, BRAT1, ZNF316, WDR24, MAP1S, FBRS, MED25, PLEKHH3, LRFN4, POLRMT,
SACK1H, KMT2B, SIX5, RFX1, AGRN, ERF, CHERP, TNRC18, CAPN15, FBXL19, SAMD1, ZNF574, LMF2, SETD1A, HSF1, PPP6R1, MTA1, RNF31, DHX34, PLXNB2, SF3A2, CLCN7, ARHGAP39, HGS, MAP3K11,
WIZ, ABHD16B, PPAN-P2RY11, NDOR1, ATP13A1, NCLN, AXIN1, LRRC14, ZNF205, PKP3, ALDH16A1, ANAPC2, SAMD10, SLC26A1, CAPN10, CTBP1, EPN1, CEP170B, PIGQ, FIZ1, CCDC9, ZDHHC8, CSNK1G2, CEP131, TRABD,
OGFR, TRIM11, AP2A1, SBNO2, LAMA5, BRF1, ANKRD9, FZR1, DUS1L, CASKIN2, INPP5E, UNC93B1, MED15, FLYWCH1, WDR90, BCAR1, FAAP100, PKD1P1, DDX51, PIEZO1, SNAPC4, PTPN23, GRK2, XAB2, KLHL17,
DGKQ, DENND4B, NUMA1, SCAMP4, MAP2K7, PHRF1, PACS2, POLD1, RP11-1212A22.1, MBD3, C1orf159, ZNF444, ZGPAT, ZSWIM9, RNPEPL1, MNT, TMEM129, AGAP3, XYLT2, DMWD, TNK2, NELFB, LIPE, PKD1P6, LMTK3,
ZNF787, RAB40C, ATXN2L, E4F1, CACTIN, CARD10, CNOT12, ZNF282, MBOAT7, CPTP, BTBD2, JUP, SH3GL1, MAP7D1, PWWP2B, SKI, FBXO46, NUP62, TRMT61A, SBF1, MIER2, ZFP41, PPP1R12C, ATG2A, NR1H2,
DPP9, TBL3, LIME1, LRRC45, RFNG, ZNF768, RPS6KA4, RAI1, RAVER1, NAPRT, SSH3, TMEM259, UBALD1, PML, INF2, ZBTB7A, RPUSD1, ZNF707, GPC1, TONSL, RP11-958N24.1, TRIOBP, FBRSL1, GHDC, SPNS1,
PNPLA2, SLC75A1, GET4, RHOT2, ZBTB7B, PGAP6, PIDD1, CTDSP1, SLC4A2, ESRRA, PKN1, AP5B1, MED24, PLEC, LZTS2, ATP13A2, SART1, ALG12, RP11-927P21.4, TRMT2A, STK11, RHBDF2, TRAPPC14, PRKD2, XRCC3,
ZNF219, UCKL1, EVI5L, CLASRP, NFKB2, MAZ, FKBP8, ARHGAP27, ANKRD11, FBXL6, RHBDF1, MARK2, HDAC10, TELO2, DCAF15, SIRT7, INPPL1, SLC12A9, MVP, PITPNM1, TEDC1, LIMK1, EML3, FASTK, LGALS3BP,
CUEDC1, SIRT6, TBC1D17, ZMIZ2, FBF1, GTF2IRD1, MLLT1, TUT1, LTBP4, ATG9A, AHDC1, TRAF7, NOC4L, DTX2, SELENOO, HELZ2, AP3D1, ARHGDIA, SYMPK, TAOK2, WDR81, SIGIRR, RP11-274B21.4, EME2, PPP1R26,
TMUB1, MFSD12, TMEM184B, ADAT3, PIP5K1C, TRIM8, TMUB2, SHARPIN, ZNF335, TAF6, SMPD4, KMT5C, PCED1A, SLC29A2, NIBAN2, MST1R, PNKP, SHKBP1, ZNF646, TSC22D4, OPLAH, C19orf47, PPP1R37, MGRN1, CDIPT,
CBX4, MT-ND4, MROH6, LSR, SLC52A3, RP4-583P15.15, NELFA, INTS11, MIGA2, ABCA2, IDUA, ATN1, TEPSIN, EPS8L2, KLHL26, SETD1B, JAG2, RABEP2, RNF126, PLPP2, CENPB, RTEL1-TNFRSF6B, GIPC1, TRIM47, ZNF687
